Organism: Homo sapiens
Source: PTMsigDB
Category: disease-associated sites curated by PhosphoSitePlus

Proteins with sites that go up (9):
- AKT1 (AKT serine/threonine kinase 1): S473 up; PMID 21795477
- FSCN1 (fascin actin-bundling protein 1): S39 up; PMID 20713986
- FYN (FYN proto-oncogene, Src family tyrosine kinase): Y420 up; PMID 19934324
- NFATC4 (nuclear factor of activated T cells 4): S259 up; PMID 27893713
- PBK (PDZ binding kinase): T9 up; PMID 29904102
- PTK2 (protein tyrosine kinase 2): Y397 up; PMID 14603053
- SMAD1 (SMAD family member 1): S239 up; PMID 22588298
- TP53RK (TP53 regulating kinase): S250 up; PMID 29904102
- YAP1 (Yes1 associated transcriptional regulator): Y341 up; Y357 up; Y394 up; PMID 27013234

Proteins with sites that go down (2):
- P62805: K16-ac down
- WWOX (WW domain containing oxidoreductase): Y33 down; PMID 16115915

Signature: cancer squamous cell carcinoma
